Organism: Homo sapiens
Source: Harmonizome dataset GO Cellular Component Annotations
Set type: cellular component
Association: gene-cellular component associations from curated gene annotations
Measurement: association by literature curation

Genes (15):
GRIN1 LAMP5 SGCE KCNC3 WLS KCNB1 ATF4 GABARAPL1 OPRM1 GABRG2 TACR3 PALM KCNC1 OPRD1 GRIA1

Gene set: dendrite membrane
The portion of the plasma membrane surrounding a dendrite. (Gene Ontology, GO_0032590)
Link: http://amigo.geneontology.org/amigo/term/GO:0032590
